Disease: Peutz-Jeghers syndrome
Species: Homo sapiens
Database: Orphanet rare diseases and associated genes
Description: A genetic intestinal polyposis syndrome characterized by development of characteristic hamartomatous polyps throughout the gastrointestinal (GI) tract, and by mucocutaneous pigmentation. This disorder carries a considerably increased risk of GI and extra-GI malignancies.
Identifier: ORPHA:2869
Parent terms: is a Malformation syndrome with hamartosis; is a Intestinal polyposis syndrome; is a Genetic digestive tract tumor; is a Genetic hyperpigmentation of the skin; is a Polymalformative genetic syndrome with increased risk of developing cancer; is a Inherited gynecological cancer-predisposing syndrome; is a Genetic intestinal polyposis; is a Hyperpigmentation of the skin

Associated genes (1):
- STK11 (serine/threonine kinase 11): disease-causing germline mutation(s), PMID:9837816 PMID:20581245 PMID:20301443
